Organism: Danio rerio
Source: ZFIN single-gene phenotypes, by affected structure or process
Aspect: biological process

Genes whose perturbation gives this phenotype (52):
- cacna1c (calcium voltage-gated channel subunit alpha1 C): (increased process quality) cacna1c<a366/a366> ZDB-PUB-190402-7
- luzp2 (leucine zipper protein 2): (increased process quality) luzp2<a353/a353> ZDB-PUB-190402-7
- gigyf2 (GRB10 interacting GYF protein 2): (increased process quality) gigyf2<a273/a273> ZDB-PUB-190402-7
- cnnm2a (cyclin and CBS domain divalent metal cation transport mediator 2a): (decreased process quality) cnnm2a<a357/a357> ZDB-PUB-190402-7
- ambra1b (autophagy and beclin 1 regulator 1b): (decreased process quality) ambra1b<a224/a224> ZDB-PUB-190402-7
- satb1b (SATB homeobox 1b): (decreased process quality) satb1b<a322/a322> ZDB-PUB-190402-7
- satb2 (SATB homeobox 2): (decreased process quality) satb2<a325/a325> ZDB-PUB-190402-7
- chrm4b (cholinergic receptor, muscarinic 4b): (decreased process quality) chrm4b<a249/a249> ZDB-PUB-190402-7
- clcn3 (Cl-/H+ antiporter 3): (increased process quality) clcn3<a251/a251> ZDB-PUB-190402-7
- kmt2e (lysine methyltransferase 2E): (increased process quality) kmt2e<a226/a226> ZDB-PUB-190402-7
- ptprfb (protein tyrosine phosphatase receptor type Fb): (increased process quality) ptprfb<a317/a317> ZDB-PUB-190402-7
- elfn1b (extracellular leucine rich repeat and fibronectin type III domain containing 1b): (decreased process quality) elfn1b<a217/a217> ZDB-PUB-190402-7
- bcl11ba (BCL11 transcription factor B a): (decreased process quality) bcl11ba<a238/a238> ZDB-PUB-190402-7
- ambra1a (autophagy and beclin 1 regulator 1a): (decreased process quality) ambra1a<a223/a223> ZDB-PUB-190402-7
- foxg1b (forkhead box G1b): (decreased process quality) foxg1b<a267/a267> ZDB-PUB-190402-7
- zgc:153521 (zgc:153521): (decreased process quality) zgc:153521<a373/a373> ZDB-PUB-190402-7; (decreased process quality) zgc:153521<a372/a372> ZDB-PUB-190402-7
- ep300a (EP300 lysine acetyltransferase a): (decreased process quality) ep300a<a360/a360> ZDB-PUB-190402-7
- snap91a (synaptosome associated protein 91a): (decreased process quality) snap91a<a337/a337> ZDB-PUB-190402-7
- satb1a (SATB homeobox 1a): (decreased process quality) satb1a<a321/a321> ZDB-PUB-190402-7
- ptprfa (protein tyrosine phosphatase receptor type Fa): (increased process quality) ptprfa<a316/a316> ZDB-PUB-190402-7
- atxn7 (ataxin 7): (increased process quality) atxn7<a236/a236> ZDB-PUB-190402-7
- arhgap1 (Rho GTPase activating protein 1): (increased process quality) arhgap1<a232/a232> ZDB-PUB-190402-7
- gramd1bb (GRAM domain containing 1Bb): (increased process quality) gramd1bb<a277/a277> ZDB-PUB-190402-7
- cnr2 (cannabinoid receptor 2): (increased occurrence) cnr2<upr1/upr1> (NHGRI-1) ZDB-PUB-190627-7
- shisa9a (shisa family member 9a): (increased process quality) shisa9a<a218/a218> ZDB-PUB-190402-7
- cacnb2a (calcium voltage-gated channel auxiliary subunit beta 2a): (decreased process quality) cacnb2a<a246/a246> ZDB-PUB-190402-7
- ntm (neurotrimin): (decreased process quality) ntm<a308/a308> ZDB-PUB-190402-7
- brinp2 (BMP/retinoic acid inducible neural specific 2): (decreased process quality) brinp2<a222/a222> ZDB-PUB-190402-7
- gabrg2 (gamma-aminobutyric acid type A receptor subunit gamma2): (increased process quality) gabrg2<udm302/udm302> ZDB-PUB-191005-4
- tsc2 (TSC complex subunit 2): (decreased behavioural activity) tsc2<vu242/vu242> ZDB-PUB-170911-1; (behavioral quality of a process) tsc2<vu242/vu242> ZDB-PUB-170911-1; (increased occurrence) tsc2<vu242/+> ZDB-PUB-200115-3; 1 more
- pde6a (phosphodiesterase 6A, cGMP-specific, rod, alpha): (decreased process quality) pde6a<sa14581/sa14581> (AB) ZDB-PUB-210608-20
- cnnm2b (cyclin and CBS domain divalent metal cation transport mediator 2b): (decreased process quality) cnnm2b<a258/a258> ZDB-PUB-190402-7
- bcl11bb (BCL11 transcription factor B b): (decreased process quality) bcl11bb<a239/a239> ZDB-PUB-190402-7
- elfn1a (extracellular leucine rich repeat and fibronectin type III domain containing 1a): (decreased process quality) elfn1a<a216/a216> ZDB-PUB-190402-7
- astn1 (astrotactin 1): (decreased process quality) astn1<a235/a235> ZDB-PUB-190402-7
- gramd1ba (GRAM domain containing 1Ba): (increased process quality) gramd1ba<a278/a278> ZDB-PUB-190402-7
- elovl4b (ELOVL fatty acid elongase 4b): (decreased process quality) elovl4b<z210/z210> (AB) ZDB-PUB-240212-4
- akt3a (AKT serine/threonine kinase 3a): (increased process quality) akt3a<a229/a229> ZDB-PUB-190402-7
- gria1b (glutamate ionotropic receptor AMPA type subunit 1b): (decreased process quality) gria1b<a377/a377> ZDB-PUB-190402-7; (decreased process quality) gria1b<a376/a376> ZDB-PUB-190402-7
- foxg1a (forkhead box G1a): (decreased process quality) foxg1a<a266/a266> ZDB-PUB-190402-7
- sbno1 (strawberry notch homolog 1 (Drosophila)): (decreased process quality) sbno1<a214/a214> ZDB-PUB-190402-7
- akt3b (AKT serine/threonine kinase 3b): (increased process quality) akt3b<a230/a230> ZDB-PUB-190402-7
- robo3 (roundabout, axon guidance receptor, homolog 3 (Drosophila)): (disrupted) robo3<tw204/tw204> ZDB-PUB-090616-24
- csmd1a (CUB and Sushi multiple domains 1a): (decreased process quality) csmd1a<a255/a255> ZDB-PUB-190402-7
- chrm4a (cholinergic receptor, muscarinic 4a): (decreased process quality) chrm4a<a248/a248> ZDB-PUB-190402-7
- elovl2 (ELOVL fatty acid elongase 2): (decreased magnitude) AB + CRISPR3-elovl2 + CRISPR4-elovl2 ZDB-PUB-201208-33
- gria1a (glutamate ionotropic receptor AMPA type subunit 1a): (decreased process quality) gria1a<a375/a375> ZDB-PUB-190402-7
- grin2aa (glutamate ionotropic receptor NMDA type subunit 2A a): (decreased process quality) grin2aa<a280/a280> ZDB-PUB-190402-7
- cacnb2b (calcium voltage-gated channel auxiliary subunit beta 2b): (decreased process quality) cacnb2b<a247/a247> ZDB-PUB-190402-7
- shisa9b (shisa family member 9b): (increased process quality) shisa9b<a219/a219> ZDB-PUB-190402-7
- grin2ab (glutamate ionotropic receptor NMDA type subunit 2A b): (decreased process quality) grin2ab<a279/a279> ZDB-PUB-190402-7
- ep300b (EP300 lysine acetyltransferase b): (decreased process quality) ep300b<a361/a361> ZDB-PUB-190402-7

Further genes annotated to more specific terms (1):
- hrh3 (histamine receptor H3)

Phenotype: response to absence of light
Any process that results in a change in state or activity of a cell or an organism (in terms of movement, secretion, enzyme production, gene expression, etc.) as a result of an absence of light stimuli.
Identifier: GO:0009646
Parent terms: is a response to light intensity
Child terms with annotated genes: cellular response to absence of light (1)
